# ZNF714 (zinc finger protein 714)

Organism: Homo sapiens
Source: ChEA3 tissue library, other lower GI
Content: genes co-expressed with the factor in samples of this tissue

Co-expressed genes (300):
CEP57L1, TRIM13, ZNF43, ZFP14, ZNF100, PHIP, ZNF268, ODF2L, ZNF431, ZNF675, SENP7, NAA15, ANKRD26, ZNF559, AGO3, CEP97, MMS22L, CEP78, ZNF397, MRE11, EIF4E, U2SURP, FZD3, SCAF11, MIS18BP1,
GPR137C, XRCC2, TRIM59, CCDC66, CTDSPL2, ATAD5, MPHOSPH9, ZNF678, ZNF197, GPALPP1, CACNB4, SCAI, MRPL42, CENPK, ARID4B, CEP83, KIAA0586, KIAA1958, DBT, CEP135, CEP290, ZNF493, LRRC58, KIF20B, GTF2H2,
FRA10AC1, ZFP30, KRR1, GSTCD, ALG11, SPICE1, FBXO22, BBIP1, ZNF595, SREK1, DNAL1, ZNF660, ZGRF1, BDP1, G2E3, ZNF529, MTF2, GEN1, PUS7L, ZNF680, SP4, GTPBP10, FAM111B, ZNF681, RP11-255H23.2,
CEP85L, ZNF440, ESCO1, RO60, ZNF568, PTBP2, TAS2R31, KNL1, ZNF429, SMC2, SANBR, ZNF708, CENPI, OTUD6B, TEX9, SUV39H2, BRIP1, RP11-382A20.3, RFX3, HOOK3, TYW5, ZNF430, ZNF264, ZNF772, ICE2,
ZNF136, USP8, RFTN2, ZNF347, RIF1, PHF6, NKTR, SLF1, MDM2, AFG2A, METTL8, ZNF891, ZBTB37, ZNF257, NSD3, CNOT7, MDM4, SPEF2, N4BP2L2, ZNF426, ATRX, THOC2, LYRM7, FANCB, ZNF292,
NAALADL2, QTMAN, PIAS2, CENPC, TRDMT1, CLHC1, CCDC171, NDUFAF6, PIBF1, RGS17, MAN1A2, ZNF254, ZNF470, ZNF121, SCLT1, ZNF780B, ZNF93, ALG10B, UTP15, LRRC49, CARF, CNTLN, ZFYVE16, ZNF37BP, ZNF141,
ZNF626, ACVR2B, BRCA2, DNAH14, DNM1L, RP11-313J2.1, GCFC2, HAUS3, E2F5, ATXN3, ZMYM1, FGF9, EBLN2, ZNF573, ZNF441, RSF1, ZNF566, EFCAB7, FIGNL1, MPV17L, EEF1AKMT2, MTAP, SMIM14, REST, ZNF37A,
ICA1L, NVL, TOGARAM1, RPGRIP1L, ZNF451, LINS1, ZNF730, ZNF506, BRCA1, NEMF, HELB, MPPED2, RDX, CRLF3, ZNF615, CFAP69, DNAH6, SLC39A10, ZNF709, ANKRD36, MACROD2, PPIP5K2, CPSF2, POLE2, TRA2B,
RBM39, PCM1, ORC2, ZNF737, PTPN4, XIAP, NUCKS1, TMEM68, ZNF826P, DNTTIP2, KIF14, FANCD2, UGGT2, PPHLN1, REPS2, TMEM67, DGKH, CENPE, ZNF44, TBC1D32, BCLAF1, AEBP2, DZIP3, KRABD5, CCDC138,
ZCCHC4, TTK, ZNF66, ZDHHC15, PHF14, HELLS, ZNF280D, ZNF605, CDC5L, DCP2, CTD-2245F17.3, SPATA17, INTS6, ZNF480, SMC5, SRSF12, THOC1, SCYL3, KIF18A, MTBP, HMGB1, CEP43, ZNF736, B3GAT1, IFT88,
ECT2, TAF1B, CFAP44, METTL14, ZNF26, ZNF85, SNRNP48, CHML, DNAI4, PSIP1, SHPRH, BAZ2B, TCERG1, NAA16, TAS2R19, RBMX, TRMT9B, KIF21A, ASB4, ZNF702P, ZNF253, TMTC3, ZNF492, TAS2R64P, RUFY2,
ZNF252P, CCDC90B, LLPH, BAZ1A, ZNF732, CA5B, HECTD2, NPAT, PRPF40A, CCAR1, FAM185BP, TRIM33, VWDE, HACE1, PAPOLG, RBBP4, HFM1, SENP6, KLHL28, BNIP3P26, PHF20L1, DHX36, TUT4, ZRANB3, NDC80
